STAT3 (signal transducer and activator of transcription 3)
Homo sapiens, ChEA3 tissue library, fibroblast

Content: genes co-expressed with the factor in samples of this tissue

Co-expressed genes (300):
H6PD, C1R, SBNO2, PDGFRB, COL3A1, CNOT12, LRP1, C1S, MAN2B1, NUCB1, PLXNB2, PTK7, C1RL, LTBP3, LAMB1, MRC2, LAMB2, HLA-E, CEBPD, EVC, THBS2, OSMR, ABL1, STIM1, PLXND1,
SVEP1, TNFRSF1A, TNRC18, AEBP1, RARA, SERPING1, TNS2, SLC38A10, TBC1D2B, ABCA2, MEGF8, ARAP1, PLXNA1, FBLN2, GAA, CTDSP2, CALCOCO1, IL1R1, LAMC1, ARHGEF25, GAS1, ANGPTL2, ADGRA2, EPAS1, KIRREL1,
EMILIN1, LAMA2, SNX33, COL5A2, ZCCHC24, ZSWIM8, GNS, HSPG2, TNS3, SEC16A, ADCY6, CNTNAP1, STAT5B, FOSL2, IGF2R, LAMP1, NID1, BAHCC1, EPHX1, MXRA5, PTPRM, WDR81, TRANK1, ADAMTS2, ERAP1,
KANK2, ARHGEF11, CPD, IQSEC1, OSBPL5, SLC35E2B, FAM20C, ARHGEF2, ITPKC, CUL7, SH3PXD2B, KCTD11, DCHS1, COL16A1, LRP5, KDM4B, APP, PLEKHM2, NCKAP5L, CTIF, DVL3, SRC, CHD3, ANTXR1, COL5A1,
ADAMTS10, MED12, MBTPS1, ATRN, MAPKAPK2, DAB2IP, PLEKHO2, UBE2H, CD81, CLSTN3, CTSF, ZFAND3, GJD3, DAAM2, WDTC1, NDST1, KDM2A, ZER1, EXOC7, LDB1, SULF2, PPP1R9B, TRIM8, PML, BMP1,
GPR107, CHPF2, MINK1, RAB11FIP3, ANO6, NFE2L1, PKD1, IFT140, SERPINF1, CSF1, TSKU, CHST15, CDC42BPB, RP11-958N24.1, CPZ, PFKFB3, RNF213, ADCY3, FBLN1, SLC12A4, SREBF1, NAGLU, CLSTN1, NUMA1, GRINA,
PCDHGB7, PKD1P1, CEBPB, KDM6B, ASAP3, NATD1, TPCN1, TSPAN9, RAI1, LRP10, USP20, MLLT1, SDF4, TAMALIN, ATP8B2, NFATC4, CLCN7, ECE1, LZTS2, MICALL2, SERPINH1, HIC1, STAT6, CACNA1C, NDRG1,
LAMA4, CD99L2, MLLT6, EGFL6, TBC1D9B, AP2A1, TTC7A, FAM20A, DENND2B, RETSAT, GRAMD4, RP11-1212A22.1, TNIP1, SNX19, COL12A1, FMOD, B3GNT9, ZC3H7B, CIC, PODN, KLHL29, ABCC1, GLIS2, DOCK1, FNDC1,
C3, IGFBP4, FBXL7, VDR, MIB2, RAB5B, FKBP10, STAT5A, FOXO4, PTPRS, EML3, JDP2, EFEMP1, GALNT2, CTDSP1, SELENON, NUMBL, BOC, ORMDL3, RAPGEF1, SKI, TMEM127, PLBD2, SOCS3, OBSL1,
ATG2A, SLC2A10, CREG1, PBXIP1, ITGAV, COL1A2, JUNB, ESYT2, OPLAH, NFKB2, MAN2B2, BCL9L, EFNB1, DNAJB2, AP2A2, KATNIP, TYMP, SUPT6H, PEX5, SH3GLB2, PI4KA, MGRN1, RXRA, TP53I11, PIP5K1C,
RAB3IL1, KIF26B, HTRA3, PNRC1, DMPK, MMP2, ZBED1, NCOR2, C6orf89, INPPL1, ROR2, SIK3, MYO1C, TXNIP, HDAC7, PCOLCE, ST6GALNAC6, ATP2A2, CEMIP, ZBTB7B, PTGFRN, ZNFX1, CLIP2, KLF9, NLGN2,
CYBRD1, EPS8L2, VEGFA, UPF1, ADAM33, SKIC2, TEP1, ZBTB47, MEIS3, MARF1, BCL6, KIAA0930, FKBP9, POFUT2, BGN, ZNF512B, FYN, CTSO, MEF2D, APOL6, TMEM129, LMCD1, PHC2, PARP10, RRBP1
